microRNA set: GO0007189 adenylate cyclase activating g protein coupled receptor signaling pathway
Species: Homo sapiens
Database: miEAA, miRWalk GO mature

microRNAs (38):
hsa-miR-181a-5p, hsa-miR-142-3p, hsa-miR-30a-5p, hsa-let-7b-5p, hsa-miR-124-3p, hsa-miR-148b-3p, hsa-miR-331-3p, hsa-miR-33b-5p, hsa-miR-877-5p, hsa-miR-33a-5p, hsa-miR-96-5p, hsa-miR-27b-3p, hsa-miR-744-5p, hsa-miR-199a-5p, hsa-miR-423-3p, hsa-miR-16-5p, hsa-miR-182-5p, hsa-miR-128-3p, hsa-miR-100-5p, hsa-miR-155-5p, hsa-miR-193b-3p, hsa-miR-30d-5p, hsa-miR-21-5p, hsa-miR-504-5p, hsa-miR-99a-5p,
hsa-miR-7-5p, hsa-let-7d-5p, hsa-miR-335-5p, hsa-miR-30b-5p, hsa-miR-1301-3p, hsa-miR-18a-3p, hsa-miR-877-3p, hsa-miR-10a-5p, hsa-miR-1-3p, hsa-miR-98-5p, hsa-miR-26b-5p, hsa-miR-320a-3p, hsa-miR-1296-5p
